growth factor receptor binding (GO:0070851)
Caenorhabditis elegans, WormEnrichr library GO Molecular Function AutoRIF Predicted zscore

Set type: genes predicted for the term from their co-expression with genes already linked to it

Genes (200):
abts-3, acy-1, acy-3, aex-3, apa-2, atgp-1, attf-4, B0198.3, bam-2, bug-1, C02B10.3, C11E4.6, C29H12.6, C34F6.10, camt-1, ccb-1, cdh-1, cest-19, cfi-1, che-12, che-3, ckr-2, cla-1, clip-1, cpna-5,
ctbp-1, daf-3, daf-5, ddr-2, dep-1, dgk-1, DH11.5, dip-2, dlk-1, dnbp-1, dyc-1, dyn-1, dys-1, egl-10, egl-19, egl-2, egl-30, egl-44, egl-8, exc-5, exc-7, F10E7.9, F10G8.8, F25F8.1, F26F12.3,
F28E10.1, F32B5.7, F33G12.6, F43B10.1, F54E4.3, fln-2, fmil-1, frm-3, frm-7, gbb-1, gfrl-1, gid-2, gpa-7, gpb-1, gpcp-1, H10E21.5, H11E01.3, hda-4, hif-1, hlb-1, hlh-30, ilcr-1, inx-1, jac-1, jip-1,
jmjd-3.1, jnk-1, jph-1, K02A6.3, K05F1.6, K09F5.6, kin-1, kin-2, kin-29, klc-2, klp-4, kpc-1, lad-2, ldb-1, lev-10, lgc-39, lin-14, lin-17, lin-59, lrch-1, M02E1.1, madd-2, magi-1, max-1, mig-38,
mig-39, miz-1, mpz-1, myrf-2, ncam-1, nep-11, nep-21, nhr-1, nhr-3, nlg-1, nlr-1, nrx-1, olrn-1, pde-4, pef-1, pitp-1, plc-1, plx-2, pry-1, ptl-1, ptp-1, ptp-3, qui-1, rbc-1, rbf-1,
rgs-6, rhgf-1, rig-1, rig-3, rpm-1, rpy-1, sad-1, scd-1, sem-4, shn-1, sipa-1, slo-1, sma-9, spc-1, spv-1, sup-37, syd-1, syd-2, syg-1, syg-2, T13H5.1, T23F2.2, T28D6.4, tag-278, tax-6,
tmc-1, toca-1, toe-4, tom-1, tpa-1, tub-2, twk-2, uig-1, unc-1, unc-10, unc-103, unc-104, unc-13, unc-14, unc-16, unc-18, unc-2, unc-33, unc-36, unc-41, unc-43, unc-44, unc-49, unc-51, unc-53,
unc-64, unc-68, unc-7, unc-70, unc-73, unc-79, unc-80, unc-82, unc-83, unc-9, W03G11.4, W06H8.6, wdfy-3, Y39G10AR.11, Y43F8C.3, Y47A7.2, Y54G2A.26, Y64G10A.7, zag-1, ZC190.4, zfh-2, zfp-1, ZK265.7, ZK287.1, zoo-1
